PMC9391581-mmc4.xlsx-KLF4 K409Q Vs GFP-activated-gene Name KLF4
Homo sapiens, Enrichr library Rummagene transcription factors

Study: PMC9391581
Set type: gene sets mined from supplementary tables of open-access papers
Resource: https://rummagene.com/

Genes (135):
- ABLIM2 (actin binding LIM protein family member 2)
- ADGRA1 (adhesion G protein-coupled receptor A1)
- ADRA2C (adrenoceptor alpha 2C)
- AJAP1 (adherens junctions associated protein 1)
- ANKRD24 (ankyrin repeat domain 24)
- ANO9 (anoctamin 9)
- AP1M2 (adaptor related protein complex 1 subunit mu 2)
- ARHGAP8 (Rho GTPase activating protein 8)
- ARTN (artemin)
- ASCL2 (achaete-scute family bHLH transcription factor 2)
- ATG9B (autophagy related 9B)
- ATP1A3 (ATPase Na+/K+ transporting subunit alpha 3)
- ATP2A3 (ATPase sarcoplasmic/endoplasmic reticulum Ca2+ transporting 3)
- ATP2C2 (ATPase secretory pathway Ca2+ transporting 2)
- ATP8B3 (ATPase phospholipid transporting 8B3)
- BORCS8-MEF2B (BORCS8-MEF2B readthrough)
- BSPRY (B-box and SPRY domain containing)
- CALML5 (calmodulin like 5)
- CAMK2B (calcium/calmodulin dependent protein kinase II beta)
- CBFA2T3 (CBFA2/RUNX1 partner transcriptional co-repressor 3)
- CD164L2 (CD164 molecule like 2)
- CDHR2 (cadherin related family member 2)
- CEACAM1 (CEA cell adhesion molecule 1)
- CEACAM5 (CEA cell adhesion molecule 5)
- CEACAM6 (CEA cell adhesion molecule 6)
- CEACAM7 (CEA cell adhesion molecule 7)
- CELF5 (CUGBP Elav-like family member 5)
- CFD (complement factor D)
- CHRD (chordin)
- CHRNA4 (cholinergic receptor nicotinic alpha 4 subunit)
- CLDN4 (claudin 4)
- COL11A2 (collagen type XI alpha 2 chain)
- COL23A1 (collagen type XXIII alpha 1 chain)
- CRTAM (cytotoxic and regulatory T cell molecule)
- CXCL14 (C-X-C motif chemokine ligand 14)
- DCHS1 (dachsous cadherin-related 1)
- DEGS2 (delta 4-desaturase, sphingolipid 2)
- DTX1 (deltex E3 ubiquitin ligase 1)
- EFR3B (EFR3 homolog B)
- ELN (elastin)
- ENTREP2 (endosomal transmembrane epsin interactor 2)
- ERBB3 (erb-b2 receptor tyrosine kinase 3)
- ESRRB (estrogen related receptor beta)
- FEV (FEV transcription factor, ETS family member)
- FFAR4 (free fatty acid receptor 4)
- FGF19 (fibroblast growth factor 19)
- FGF3 (fibroblast growth factor 3)
- FLT4 (fms related receptor tyrosine kinase 4)
- FOXC2 (forkhead box C2)
- FOXI2 (forkhead box I2)
- FXYD6 (FXYD domain containing ion transport regulator 6)
- FXYD6P3 (FXYD domain containing ion transport regulator 6 pseudogene 3)
- GRID1 (glutamate ionotropic receptor delta type subunit 1)
- GRM2 (glutamate metabotropic receptor 2)
- GRTP1 (growth hormone regulated TBC protein 1)
- GZMM (granzyme M)
- IGSF21 (immunoglobin superfamily member 21)
- IRX4 (iroquois homeobox 4)
- ITGAX (integrin subunit alpha X)
- JPH2 (junctophilin 2)
- JPH4 (junctophilin 4)
- KCNC1 (potassium voltage-gated channel subfamily C member 1)
- KCND3 (potassium voltage-gated channel subfamily D member 3)
- KCNH2 (potassium voltage-gated channel subfamily H member 2)
- KCNK9 (potassium two pore domain channel subfamily K member 9)
- KLC3 (kinesin light chain 3)
- L1CAM (L1 cell adhesion molecule)
- LAMC2 (laminin subunit gamma 2)
- LCN12 (lipocalin 12)
- LDLRAD4 (low density lipoprotein receptor class A domain containing 4)
- LIM2 (lens intrinsic membrane protein 2)
- MAFA (MAF bZIP transcription factor A)
- MATK (megakaryocyte-associated tyrosine kinase)
- MCF2L (MCF.2 cell line derived transforming sequence like)
- MEF2B (myocyte enhancer factor 2B)
- MLXIPL (MLX interacting protein like)
- MUC2 (mucin 2, oligomeric mucus/gel-forming)
- MYBPC2 (myosin binding protein C2)
- MYOD1 (myogenic differentiation 1)
- NCAN (neurocan)
- NECAB2 (N-terminal EF-hand calcium binding protein 2)
- NEURL1 (neuralized E3 ubiquitin protein ligase 1)
- NKX6-2 (NK6 homeobox 2)
- NOD2 (nucleotide binding oligomerization domain containing 2)
- NOTUM (notum, palmitoleoyl-protein carboxylesterase)
- NOVA2 (NOVA alternative splicing regulator 2)
- NRXN2 (neurexin 2)
- NTRK3 (neurotrophic receptor tyrosine kinase 3)
- NUP210 (nucleoporin 210)
- OLFM1 (olfactomedin 1)
- ONECUT3 (one cut homeobox 3)
- PAX2 (paired box 2)
- PDE9A (phosphodiesterase 9A)
- PHACTR3 (phosphatase and actin regulator 3)
- PLA2G10 (phospholipase A2 group X)
- PLK5 (polo like kinase 5 (inactive))
- POU5F1 (POU class 5 homeobox 1)
- POU5F1B (POU class 5 homeobox 1B)
- PPFIBP2 (PPFIB scaffold protein 2)
- PSAPL1 (prosaposin like 1)
- PSG1 (pregnancy specific beta-1-glycoprotein 1)
- PSG3 (pregnancy specific beta-1-glycoprotein 3)
- PSG4 (pregnancy specific beta-1-glycoprotein 4)
- PSG6 (pregnancy specific beta-1-glycoprotein 6)
- PSG7 (pregnancy specific beta-1-glycoprotein 7)
- PSG8 (pregnancy specific beta-1-glycoprotein 8)
- PSG9 (pregnancy specific beta-1-glycoprotein 9)
- RAP1GAP (RAP1 GTPase activating protein)
- RBFOX3 (RNA binding fox-1 homolog 3)
- RIMS4 (regulating synaptic membrane exocytosis 4)
- RSPO4 (R-spondin 4)
- SBK3 (SH3 domain binding kinase family member 3)
- SCUBE1 (signal peptide, CUB domain and EGF like domain containing 1)
- SGCA (sarcoglycan alpha)
- SLC38A8 (solute carrier family 38 member 8)
- SLC46A2 (solute carrier family 46 member 2)
- SLC5A5 (solute carrier family 5 member 5)
- SLC6A6 (solute carrier family 6 member 6)
- SLCO2B1 (solute carrier organic anion transporter family member 2B1)
- SLIT1 (slit guidance ligand 1)
- SORL1 (sortilin related receptor 1)
- TAT (tyrosine aminotransferase)
- TDRD9 (tudor domain containing 9)
- TECTA (tectorin alpha)
- TFAP2C (transcription factor AP-2 gamma)
- TFCP2L1 (transcription factor CP2 like 1)
- TJP3 (tight junction protein 3)
- TMC6 (transmembrane channel like 6)
- TMPRSS9 (transmembrane serine protease 9)
- TNFRSF8 (TNF receptor superfamily member 8)
- TNNT3 (troponin T3, fast skeletal type)
- TPO (thyroid peroxidase)
- UNC5A (unc-5 netrin receptor A)
- WNT6 (Wnt family member 6)
- WNT7B (Wnt family member 7B)
